Organism: Homo sapiens
Source: miEAA, miRTarBase mature

microRNAs (17):
hsa-let-7b-5p, hsa-miR-130a-5p, hsa-miR-2116-5p, hsa-miR-22-5p, hsa-miR-23a-3p, hsa-miR-23b-3p, hsa-miR-23c, hsa-miR-374a-5p, hsa-miR-374b-5p, hsa-miR-375-3p, hsa-miR-4273, hsa-miR-4668-5p, hsa-miR-4677-5p, hsa-miR-4783-3p, hsa-miR-6739-3p, hsa-miR-7156-5p, hsa-miR-99a-5p

microRNA set: LMAN2
